Curated Gene Ontology annotations of one organism
Evidence codes: EXP inferred from experiment

glucosamine kinase activity (molecular function, GO:0047931)
- SAMN05414137_114149 (Glucosamine kinase): enables, EXP PMID:31088917

Organism: Streptacidiphilus jiangxiensis
